EVX2 (even-skipped homeobox 2)
Homo sapiens, ChEA3, GTEx co-expression library

Content: the 300 genes whose expression follows the factor's most closely across GTEx samples

Co-expressed genes (300):
BANF2, TXNDC2, TEX53, TEKT5, TTLL8, CNBD2, CIMIP2A, LINC02583, FNDC8, TSKS, CCDC185, CST13P, ACTL9, GTSF1L, TBC1D28, PITPNM2-AS1, C8orf74, TRIML1, TEKTL1, ACTRT2, CIMIP4, RNF151, IRGC, SRRM5, SPMIP3,
TTLL2, IQCF1, ACTL10, PRRX2-AS1, CFAP97D1, TEX38, ACTL7A, IQCF3, TSPAN16, TPPP2, TMEM270, RNF148, CEP295NL, FAM186A, SLIT1-AS1, KIZ-AS1, TBC1D21, SPATA12, CCDC70, FIMP1, CCDC27, GARIN1B, CCDC182, LARGE-AS1, EPHA6,
GSG1, RGSL1, LINC00384, CCIN, LINC01760, H1-7, LELP1, IQCF2, CASC23, TEX35, MROH5, GARIN5B, TMEM210, SPATA31E1, UBL4B, CCT8L2, PRM3, TEX46, CPA5, UBQLN3, CSMD2-AS1, PROCA1, ZC3H11D, DNAJC5B, LINC00710,
CALR3, FTMT, GALNTL5, CCDC63, MMEL1, PRR30, LINC01350, FBXO24, SPATA31D5P, SPEM2, ZNRF4, ODF2, KLHL10, C16orf82, CBY2, C20orf141, LRRC74A, SPATA46, GAPDHS, FSCN3, GARIN3, SPMIP11, OAZ3, DNAJB8, HMGB4,
PLCZ1, LRRD1, MBD3L1, LINC01676, SAXO1, SPPL2C, TEX36-AS1, SMG7-AS1, SPATA3, CCDC179, SAXO5, SUN3, GOLGA2P9, LINC01095, SPATA31J1, STPG3, FREY1, ERICH2, ODF1, UBE2U, LINC01553, TRIM42, OR2H1, LINC00927, SPMAP2,
TMEM239, TBATA, MISFA, CATSPER4, TNP1, FBXO39, SMCP, SUN5, PDCL2, WBP2NL, DRICH1, SPACA4, RFPL3S, DAB1-AS1, LYZL1, NUPR2, TULP2, MEX3D, ACTL7B, HSPA1L, SPACA7, MORN5, SPEM1, PRSS58, MACROD2-AS1,
PRSS54, PHACTR2-AS1, ABHD1, FAM221B, SPATA31G1, PEX5L-AS2, TEX44, LRRC18, C3orf22, SMKR1, C5orf52, CASC16, CCDC116, PRSS55, BPIFA3, CCDC196, NT5C1B, LYZL2, AKAP3, SPATA42, CRISP2, IZUMO2, GGN, TCP11, LINC00642,
CIBAR1P2, SMIM23, CCDC89, C4orf51, TEKT3, EFCAB6, TEX51, EQTN, SLFNL1, CLPB, C16orf90, LINC01791, TEX55, SPATA31D3, TMCO2, LYZL4, ERVW-1, PGK2, LINC00917, GARIN2, PRM1, IGSF11-AS1, FGF14-AS1, FAM186B, C10orf62,
GOT1L1, C22orf23, MORN3, SOX30, CAPZA3, C10orf120, LINC00635, SLC36A3, LINC02314, LINC02466, PCSK4, LINC02189, CFAP100-DT, CAGE1, LINC01233, TSACC, C9orf153, FNDC11, LINC01539, ADAM29, GOLGA6L7, PRSS37, FAM230I, DBIL5P, TSBP1,
CYLC2, GARIN5A, KIF2B, SEPTIN12, ASB17, LINC01191, LINC01304, LINC00851, FSCB, CATSPER3, DSCR9, TEX36, BRWD1-AS2, SPATA31F1, SPMIP5, SSMEM1, LINC00616, GARIN4, DNAJB8-AS1, MEX3B, NUTM1, LINC01498, ISG20L2, BOD1L2, C12orf42,
DDI1, NSUN4, IQCF6, ZBTB20-AS1, NFIA-AS1, JARID2-AS1, RNF133, AKNAD1, SPATA19, COX8C, SPMIP4, LINGO1-AS1, ACSBG2, LINC03156, C11orf65, UBQLNL, LEMD1, PP2D1, LINC01471, SPATS1, LRRC9, SPACA1, CST8, CATSPERZ, ACRBP,
GK3, SPATA3-AS1, CCDC200, C1orf185, TMCO5A, CFAP184, ADAD1, SPACA3, SLIT2-IT1, RPL10L, PPP1R2B, CCDC136, TTLL10, LRTM3, MARCHF10, FAM217A, CHCT1, ALKBH3-AS1, TRIM36, RGS22, PRKACG, CRACD, LINC02901, ACTRT3, KLF17
